GO term: regulation of sensory perception of pain
Species: Bos taurus
Database: Gene Ontology annotations
Description: Any process that modulates the frequency, rate or extent of the sensory perception of pain, the series of events required for an organism to receive a painful stimulus, convert it to a molecular signal, and recognize and characterize the signal.
Identifier: GO:0051930
Parent terms: is a regulation of sensory perception
Regulates: regulates sensory perception of pain
Child terms with annotated genes: positive regulation of sensory perception of pain (1)
Aspect: biological process
Evidence codes: IBA biological aspect of ancestor; IDA direct assay; IEA electronic annotation; ISS sequence or structural similarity

Genes annotated directly (6):
- SPX (spexin hormone): involved in, ISS
- GPR171 (G protein-coupled receptor 171): involved in, ISS
- PIRT (phosphoinositide interacting regulator of transient receptor potential channels): involved in, IBA
- ACP3 (acid phosphatase 3): involved in, IDA (part of detection of temperature stimulus involved in sensory perception of pain) PMID:18940592; IBA
- CCL3 (chemokine (C-C motif) ligand 3): involved in, ISS
- TMEM100 (transmembrane protein 100): involved in, ISS; IBA; IEA

Genes annotated directly: involved in, IEA (4):
- ADORA1 (adenosine A1 receptor)
- FABP5 (fatty acid binding protein 5)
- GRM1 (glutamate metabotropic receptor 1)
- ZFHX2 (zinc finger homeobox 2)

Further genes annotated to more specific terms (1):
- ATPSCKMT (ATP synthase c subunit lysine N-methyltransferase)
